# hypothalamus development

Organism: Macaca mulatta
Source: Gene Ontology annotations
Aspect: biological process
Evidence codes: IEA electronic annotation

The progression of the hypothalamus region of the forebrain, from its initial formation to its mature state.

Genes annotated directly: involved in, IEA (6):
UQCRQ NKX2-1 RAB3GAP1 NKX2-6 BLOC1S6 CTNNB1

Further genes annotated to more specific terms (6):
FOXB1 NDNF NRP2 PLXNA1 PLXNA3 SEMA3E

Identifier: GO:0021854
Parent terms: is a animal gross anatomical part developmental process; part of diencephalon development; part of limbic system development
Child terms with annotated genes: hypothalamus cell migration (6); hypothalamus cell differentiation (5)
